# Amaurosis congenita of Leber, type 1

Organism: Homo sapiens
Source: Enrichr library DisGeNET
Set type: genes associated with a disease
Resource: https://www.disgenet.org

Genes (50):
AHI1, AIPL1, BEST1, CEP290, CLTA, CNGA3, CRB1, CRX, CXCL8, CYP3A4, ERBB2, FUT4, GRK1, GUCA1A, GUCA2A, GUCY2D, IFT140, IMPDH1, IQCB1, IRF1, KCNA3, KCNJ13, LCA5, LRAT, MEF2C,
MERTK, MYCN, MYO7A, NFE2L2, NMNAT1, OLFM4, PALS1, PDE6B, PHB1, POC1B, PRPH2, PTPRC, RD3, RDH12, RIMS2, RPE, RPE65, RPGRIP1, SHH, SLC25A22, SPATA7, TNFRSF8, TUB, TULP1, VDR
